Organism: Macaca mulatta
Source: Gene Ontology annotations
Aspect: biological process
Evidence codes: IEA electronic annotation

Genes annotated directly (1):
- SPI1 (Spi-1 proto-oncogene): involved in, IEA

GO term: regulation of myeloid progenitor cell differentiation
Any process that modulates the frequency, rate or extent of myeloid progenitor cell differentiation.
Identifier: GO:1905453
Parent terms: is a regulation of hematopoietic progenitor cell differentiation
Regulates: regulates myeloid progenitor cell differentiation
